Organism: Rattus norvegicus
Source: Rat Genome Database disease ontology annotations
Evidence codes: ISO sequence orthology; ISS sequence or structural similarity

Genes annotated directly (3):
- Myh9 (myosin, heavy chain 9): ISO from OMIM; ISO from CTD PMID:10973259; ISO from ClinVar PMID:10973259; 6 more
- Nf1 (neurofibromin 1): ISO from ClinVar PMID:25074460
- Tubb1 (tubulin, beta 1 class VI): ISO from ClinVar PMID:25741868

Disease: MYH-9 related disease
A blood platelet disease that has material basis in mutations in the MYH9 gene. It is characterized by thrombocytopenia, enlarged platelets, sensorineural hearing loss and presenile cataract.
Identifier: DOID:0060651
Synonyms: Alport syndrome with leukocyte inclusions and macrothrombocytopenia; Alport syndrome with macrothrombocytopenia; APSM; autosomal dominant MYH9 spectrum disorders; BDPLT6; bleeding disorder, platelet-type, 6
Parent terms: is a sensorineural hearing loss; is a thrombocytopenia; is a blood platelet disease
Child terms with annotated genes: autosomal dominant nonsyndromic deafness 17 (1)
